GO term: negative regulation of mitotic metaphase/anaphase transition
Species: Candida parapsilosis CDC317
Database: Gene Ontology annotations
Description: Any process that stops, prevents, or reduces the frequency, rate or extent of the cell cycle process in which a cell progresses from metaphase to anaphase during mitosis, triggered by the activation of the anaphase promoting complex by Cdc20/Sleepy homolog which results in the degradation of Securin.
Identifier: GO:0045841
Synonyms: down regulation of mitotic metaphase/anaphase transition; down-regulation of mitotic metaphase/anaphase transition; downregulation of mitotic metaphase/anaphase transition
Parent terms: is a regulation of mitotic metaphase/anaphase transition; is a negative regulation of mitotic nuclear division; is a negative regulation of mitotic cell cycle phase transition; is a negative regulation of metaphase/anaphase transition of cell cycle; is a negative regulation of mitotic sister chromatid separation
Regulates: negatively regulates metaphase/anaphase transition of mitotic cell cycle
Child terms with annotated genes: mitotic spindle assembly checkpoint signaling (2)
Aspect: biological process
Evidence codes: IEA electronic annotation

Genes annotated directly (1):
- MAD2 (spindle checkpoint protein): acts upstream of or within, IEA

Further genes annotated to more specific terms (2):
- GLE2 (RNA export factor)
- IPL1 (aurora kinase)
